Organism: Homo sapiens
Source: Enrichr library ProteomicsDB 2020
Set type: proteins with high abundance in a cell line or tissue by mass spectrometry
Resource: https://www.proteomicsdb.org/

Genes (356):
TOP1 FCER1G C6orf89 TOR1A ELOF1 ZFPL1 BOLA1 CYB561 EVI5 PLXNA2 DNAJA3 RPL23A ANXA9 IPO4 ANKRD54 LPIN3 CABP7 SURF2 MANSC1 STAP2 MPV17L2 GRHL2 CBFA2T2 FBP2 RAD51C
TTC21B HSPB8 KRT19 EEF1G MDP1 RAP2C PLCG1 TARDBP RUNDC1 TBC1D9B IGSF3 SETD7 RAI1 PARD6B POP5 INO80B ADCK1 EPB41L5 P4HTM ELAPOR1 TRUB2 OCRL ZNF618 PSMC6 HYOU1
AFF1 AHSA1 ASS1 LAMP2 CLTB GATAD1 OCLN PHLDA2 VANGL1 AARS1 TM9SF1 ITFG1 NECAP1 SLC44A2 DHX40 CCT4 TATDN1 PRC1 BRWD1 TMEM205 ACP1 THEM6 BCAS2 ZER1 FAR1
NDEL1 SPG21 PON2 RBM23 OS9 NRAS RPS6KB1 RABIF VPS45 LYST KIAA1586 ATP9A GPRC5A ARF5 IER3IP1 COPE KLHDC4 NR2C2AP PDXDC1 PPP2R5C ARFGEF3 LUC7L2 FIS1 VAPB CLDN7
GCA DERL1 STX16 EIF2S1 RPS7 ZNF579 KDM6A STARD13 LARP6 FAM32A TMEM237 PDCD2 DCXR RPS11 TMEM161A SLC3A2 XXYLT1 STK11IP SREBF2 ACTR3B DOP1B ATP6AP2 TMEM50A TSR3 ZBTB2
HRAS HSP90AA4P COX16 EPPK1 GATA3 SLC38A2 FAIM FAM8A1 PSMB5 TMX1 EEF2 TBL2 TRIM59 NDUFA5 ARRDC1 R3HDM4 RTTN NUDCD1 KDELR3 RPS3A USP32 S100A13 LXN FBXO11 GALNT6
TNFRSF10A MAZ RPS9 PKMYT1 COPB1 RPL35 BRIP1 SIK2 LMTK2 TSPYL1 EBP ITGB8 MLPH SLC7A5 CLIC3 SRPK2 CSDE1 CUX1 CERS2 MAP3K6 ELOVL7 AP4M1 RPL6 TRPS1 ZDHHC6
RPL26 UBN2 IRS1 ARF4 RPL37A ZHX3 ZHX1 MCM7 SPR AP1S1 RPS27 MTHFD1 PSMD6 SNX14 ATAD2 STUB1 RBM8A PSMB6 MCM6 ARMC10 KRT18 TRMU SEC61B GTF2IRD1 TNRC18
ZNF768 MCTS1 ROMO1 ARHGAP1 HID1 HACD3 SQLE MEPCE FBXL6 NRBP1 CDC42BPG TFAP2C S100A16 SEC22A GDPD3 TMT1B ABAT SLC25A10 SLC9A6 RXRA VPS37C ERG28 TNRC6C SLC25A29 SPCS1
CASZ1 CHD6 HEATR6 TPCN1 KRT79 FASN FOXP4 KRT8 TNK1 FAAP100 NTAQ1 NDUFA13 ESRRA POLE2 TMED3 C2orf72 MYO5C DDX39A RPS20 ZBTB25 CBX6 BNIP1 FBXO21 CEP164 PRMT6
RBMS1 CSPP1 PRMT3 SPNS1 FXYD3 SENP6 SGSM3 GMPS MT-ND6 AK6 RPL10A BOD1 SLC61A1 CCDC47 NME2P1 ADAT1 RMND1 FTH1 MED18 MPG NAA40 TMEM38B TBX3 REST RNF149
NHERF2 PCMT1 TOR2A NOTCH3 RPS29 G6PD USP40 TRERF1 ADI1 DNLZ ABCF2 NT5C2 POLI CORO1B SLC27A3 TMEM134 PHKG2 TRIM33 SULF2 PHF21A PTPA EIF3B LRP10 DDX3X SDSL
EEF1A2 RPL26L1 NAB2 RPL15 EMC3 KRT80 GALK1 RNF139 TSEN54 LEPROTL1 SLC25A15 SMG8 TSEN15 BCOR PPP2R1A TTPAL AHDC1 SYTL2 ALG2 RPS2 C15orf40 ISCA1 PHF12 MANSC4 XPOT
NR2F6 TUBB4B SF3B4 TPD52L1 SSR4 SETX NMD3 HSP90AB4P SNAPC4 SLC25A24 SLC25A32 ABCG2 NPEPL1 MACROH2A2 ARHGAP39 GLA CMC2 FKBP4 RPL19 BARD1 H1-10 KARS1 PIGX LATS1 PKP3
CLTC MYBL2 SRPRB SMG5 RPL35A SPTBN2

Gene list: Breast MCF-7 BTO:0000093 MCF7 R1
